Kinase: TEK (TEK receptor tyrosine kinase)
Species: Homo sapiens
Database: KEA3, ARCHS4.coexp library
Content: genes co-expressed with the kinase across public RNA-seq samples

Co-expressed genes (299):
ABI3BP, ABLIM3, ACO1, ACTG1P22, ACVRL1, ADAM15, ADAMTS7, ADAMTS9, ADCY4, ADGRA2, ADGRF5, ADGRL2, ADGRL4, ADH1B, ADIPOQ, AFAP1L1, ANGPTL2, AOC3, APLN, APLNR, APP, AQP1, AQP7, ARAP3, ARHGAP29,
ARHGAP31, BCAR1, BCL6B, BGN, BMP6, BMPR2, BMX, BOK, BTNL9, C1QTNF5, CALCRL, CALD1, CALU, CASKIN2, CAV1, CAVIN1, CCDC50, CCL14, CCM2L, CCN2, CD300LG, CD34, CD59, CD81, CD93,
CDC42BPB, CDH11, CDH13, CDH5, CGNL1, CHRDL1, CKAP4, CLDN5, CLEC14A, CLEC3B, CLIC4, COL15A1, COL18A1, COL4A1, COL4A2, COL5A1, CRIM1, CTNNA1, CTNND1, CYBRD1, CYYR1, DAB2, DAB2IP, DCHS1, DDR2,
DKK3, DLC1, DLL4, DOCK1, DOCK6, DOCK9, DYSF, ECE1, ECM2, ECSCR, EDN1, EFEMP1, EFEMP2, EFNB2, EGFL7, EHD2, EHD4, ELK3, EMCN, EMP1, ENG, EOGT, EPAS1, EPHB4, ERG,
ESAM, EXOC3L1, F2R, F2RL2, FAM124B, FAM43A, FAT4, FBLIM1, FBLN2, FBN1, FBXL7, FERMT2, FGD5, FGFR1, FHL1, FKBP1A, FLI1, FLT1, FLT4, FMO2, FSTL1, FZD4, GALNT1, GASK1B, GIMAP8,
GJA4, GJA5, GNA14, GNG12, GPD1, GPIHBP1, GPX8, GSN, GYG2, HEG1, HHIP, HSPA12B, HSPA8P4, HSPB6, HSPG2, HTR1B, HTRA1, HYAL2, ICAM2, IGFBP4, IGFBP7, IL6ST, ITGA1, ITGA5, ITGA9,
ITGAV, ITGB1, ITM2A, JAM3, JCAD, KANK2, KANK3, KCTD12, KDR, KIF13A, KIF1C, LAMA4, LAMB1, LAMB2, LAMC1, LDB2, LEP, LIFR, LIMS2, LOXL2, LPL, LRP1, LRRC32, LTBP1, LTBP2,
LUZP1, LYVE1, MCAM, MFGE8, MMRN1, MMRN2, MPDZ, MYCT1, MYH9, MYO1C, NDST1, NFE2L1, NHERF2, NID1, NID2, NOS3, NOTCH4, NPR1, NRP1, NRP2, NTN4, NYNRIN, P3H3, PALM2AKAP2, PALMD,
PARVA, PCDH1, PCDH12, PDGFB, PDGFRB, PDZD2, PEAR1, PECAM1, PHLDB1, PLIN1, PLSCR4, PLVAP, PLXND1, PMP22, PODXL, PPFIBP1, PRCP, PREX2, PROCR, PRSS23, PRXL2A, PTPRB, PTPRG, PTPRM, PXDC1,
PXDN, RAI14, RALB, RAMP2, RAMP3, RAPGEF3, RAPGEF5, RASIP1, RBMS2, RHOB, RHOC, RHOJ, ROBO4, RPL7AP25, RPS6KA2, SASH1, SCARF1, SEC14L1, SELENON, SEMA3F, SEMA3G, SEPTIN10, SERPINE1, SERPINH1, SH3D19,
SHANK3, SHC1, SHE, SHROOM4, SLC12A4, SLCO2A1, SMAD6, SMTN, SORBS1, SOX17, SOX18, SOX7, SPARC, SPRY4, SPTBN1, SRPX, SRPX2, SYNPO, TACC1, TANC1, TAOK2, TCN2, TEAD2, TFPI, TGFBR2,
TGM2, THBS1, THSD1, THY1, TIE1, TINAGL1, TJP1, TM4SF18, TNFRSF10D, TNS1, TNS2, TPM4, TRARG1, TSPAN18, TSPAN9, TUBB6, TXNDC5, VCL, VWF, VWFP1, WWC2, XYLT1, YES1, ZCCHC24
